Disease: gastric adenocarcinoma
Species: Homo sapiens
Database: Alliance of Genome Resources disease annotations
Description: A stomach carcinoma that derives from epithelial cells of glandular origin.
Identifier: DOID:3717
Synonyms: adenocarcinoma of stomach; cancer of stomach, adenocarcinoma; stomach adenocarcinoma
Parent terms: is a adenocarcinoma; is a stomach carcinoma
Child terms with annotated genes: gastric papillary adenocarcinoma (2); gastric diffuse adenocarcinoma (6); gastric cardia adenocarcinoma (2); gastric tubular adenocarcinoma (2)
Evidence codes: IAGP association of genotype and phenotype; IDA direct assay; IEA electronic annotation; IEP expression pattern; IMP mutant phenotype

Associated genes (40):
- ABCA13 (ATP binding cassette subfamily A member 13): implicated, IAGP PMID:27366209
- ALX4 (ALX homeobox 4): marker, IEP PMID:27895854
- AMIGO2 (adhesion molecule with Ig like domain 2): marker, IEP PMID:15107827
- APC (APC regulator of Wnt signaling pathway): implicated, IAGP
- APOC1 (apolipoprotein C1): marker, IEP PMID:21267442
- APOC3 (apolipoprotein C3): marker, IEP PMID:21267442; IEP PMID:27002935
- ARID1A (AT-rich interaction domain 1A): marker, IEP PMID:22808142; IEP PMID:25717252
- CAT (catalase): marker, IEP PMID:31396300
- CD44 (CD44 molecule (IN blood group)): implicated, IDA PMID:16425351
- CDK12 (cyclin dependent kinase 12): marker, IEP PMID:31523177
- GPX1 (glutathione peroxidase 1): marker, IEP PMID:27957666; IEP PMID:24228025
- GPX4 (glutathione peroxidase 4): marker, IEP PMID:27957666
- HLA-DQA1 (major histocompatibility complex, class II, DQ alpha 1): implicated, IAGP PMID:9506344
- HNRNPA0 (heterogeneous nuclear ribonucleoprotein A0): marker, IEP PMID:23007704
- IL1B (interleukin 1 beta): marker, IEP PMID:31396300
- IL6 (interleukin 6): marker, IEP PMID:31396300
- IRF1 (interferon regulatory factor 1): implicated, IAGP PMID:9679752
- KMT2D (lysine methyltransferase 2D): implicated, IMP PMID:30177394
- MAP2K4 (mitogen-activated protein kinase kinase 4): marker, IEP PMID:10854223
- MAPK14 (mitogen-activated protein kinase 14): marker, IEP PMID:32243890
- MIR20A (microRNA 20a): marker, IEP PMID:27756776
- MIR31 (microRNA 31): marker, IEP PMID:21658006
- PLCE1 (phospholipase C epsilon 1): implicated, IMP PMID:24796667
- PMEPA1 (prostate transmembrane protein, androgen induced 1): marker, IEP PMID:11568975
- POLE (DNA polymerase epsilon, catalytic subunit): implicated via orthology, IEA based on POL2 (Sce)
- PTPN13 (protein tyrosine phosphatase non-receptor type 13): marker, IEP PMID:32536826; IEP PMID:10660140
- PTPRA (protein tyrosine phosphatase receptor type A): marker, IEP PMID:16338072
- PTPRZ1 (protein tyrosine phosphatase receptor type Z1): marker, IEP PMID:16338072
- RAC1 (Rac family small GTPase 1): marker, IEP PMID:23485997
- RNASET2 (ribonuclease T2): marker, IEP PMID:32528897
- RNF43 (ring finger protein 43): implicated, IMP PMID:30380024
- RTEL1 (regulator of telomere elongation helicase 1): implicated, IAGP PMID:27366209
- SLC7A5 (solute carrier family 7 member 5): marker, IEP PMID:21501294
- STAT1 (signal transducer and activator of transcription 1): marker, IEP PMID:33042401
- STAT5A (signal transducer and activator of transcription 5A): marker, IEP PMID:33042401
- STAT5B (signal transducer and activator of transcription 5B): marker, IEP PMID:33042401
- STAT6 (signal transducer and activator of transcription 6): marker, IEP PMID:33042401
- TP53 (tumor protein p53): implicated, IAGP PMID:30554333
- UBR5 (ubiquitin protein ligase E3 component n-recognin 5): implicated, IMP PMID:27590582
- XPO1 (exportin 1): marker, IEP PMID:28373767 | implicated, IMP PMID:30115935

Further genes annotated to more specific terms (10):
- GLI1 (GLI family zinc finger 1)
- ITGB2 (integrin subunit beta 2)
- SMO (smoothened, frizzled class receptor)
- ITGB1 (integrin subunit beta 1)
- XRCC1 (X-ray repair cross complementing 1)
- ITGB7 (integrin subunit beta 7)
- ITGB6 (integrin subunit beta 6)
- ITGB5 (integrin subunit beta 5)
- ITGB3 (integrin subunit beta 3)
- ALB (albumin)
